# MNT (MAX network transcriptional repressor)

Organism: Homo sapiens
Source: ChEA3 tissue library, ovary
Content: genes co-expressed with the factor in samples of this tissue

Co-expressed genes (300):
SPN SKIDA1 RBM33 NKD2 ZBTB12BP LIMD2 TNFRSF4 BAZ2A CACNA1H ZNF652 PRKD2 ZNF446 SLC22A20P NLRP1 DLGAP3 POM121 GSE1 SSX5 CSF2RBP1 CHRM2 AXIN1 MMP9 VEGFB NLRC3 NOS1
HLX ALDH7A1P2 ABCB5 CD22 BTF3P4 PRR12 SLC25A42 TMC8 NUS1P1 DGKA H2BP1 LDLRAD4 CAMK4 BCL11B CTBP1 ERF CHRNB1 IGHA1 GGN LFNG SDHAP2 TIRAP HBA1 MIB2 D2HGDH
STAB1 CTDSP1 IGHVIV-44-1 PF4 MGRN1 NCOR2 KCNC4 MAU2 ZNF462 MANF SEPTIN5 GZMM ADGRA2 RP11-1212A22.1 GGA2 MPEG1 TBC1D22A DGKQ ANOS2P ARHGAP45 CD68 ZNF75A NHSL2 SETD1B RNH1
ZMIZ2 CD99P1 SEPTIN1 ADRA2A RMND5B LDB3 CCDC32 SCNN1D LMTK1 HINT3 RUSF1 WDR90 PLCB2 CD7 TIFAB NPEPL1 ZBTB45 KLHL26 AKNA LMF1 MAX NOTCH1 ABHD15 GRAP2 MAPK9
LIMD1 ETV4 ATP2A3 PCNX3 GDF1 GAK CARMIL2 PKD1P1 CTC-281F24.5 POM121C MEF2D LRRC74B STAT5A KIAA2013 SH2D3C FERMT3 LZTR1 CCL21 DUSP22 CLDN5 IGLV1-51 TRBC1 MICALL2 NLRC5 PLXNA1
OBSCN TMEM127 RP11-680G24.4 PAX4 FAM180B IGHMBP2 FCGR2A WDR24 ESCO1 KMT2B MINK1 CD37 IRF8 HIVEP3 DYRK1A NFATC1 TIGIT DOCK6 SHFL ZAP70 PANK4 ADGRG5 CREB5 GRK2 SGSH
PRMT2IP KXD1 NISCH HCFC1 AKT1 SLC12A7 BANP POMT1 RPL7L1P4 CYBC1 SH3TC1 KIFC1 SBF1 EHMT1 PTPRCAP SIAE JAKMIP3 CHFR FOXK1 ARVCF RNASE10 JMJD7-PLA2G4B QTRT1 SETD1A HBZP1
ZNF710 GOLGA2P11 EXOC3L4 PLXNB2 AC016739.2 ANAPC2 TBC1D10C TBC1D17 MLYCD RUNDC3B RAB11B FCMR PDLIM2 ADCY7 NRROS MN1 CSK RP11-404F10.5 PLVAP FBLN2 GNG13 GMIP ZSWIM1 PVALEF PRF1
SNED1 FBXL14 ZDHHC8 ANO9 TLE3 RASGRP2 RP11-12J10.3 VPS51 ABTB1 NR2F2 TESK1 NAPSB PNPLA6 CORO1A MYO9B CXXC1 ZNF746 TNFRSF25 CSKMT PEX16 SRCAP CD72 CDC5L SYNPO2L RNF44
PSD4 RP11-188C12.2 MED16 ARHGEF10L RBM14-RBM4 PIGL SLC25A2 RP11-106M3.2 TTYH3 TNK2 MGAT3 PPEF1 SYT2 CD3E SHANK3 TRAPPC12 AHDC1 RALGDS SEPTIN3 TRIM41 CH507-9B2.5 MYO1G DTX2P1 NEURL4 MYO15B
INSYN2A CAMTA2 ANKRD44 WFS1 ADCY9 UNKL HNRNPA1L3 PSKH1 CTC1 IGHA2 INF2 ITGAL RAPGEF1 KIF21B ITGB2 PREX1 KCNJ10 SIPA1 AP1M1 TBX4 FBRS ICOSLG AGAP2 APLNR MTND5P15
VWF GFI1 CELSR1 CORO7 TP53I11 SASH3 CCDC88C HDAC10 FBXL15 LILRB1 ARHGAP4 EP400 MEGF6 SELPLG TECPR1 TBCD TPPP ANKRD13D ADAMTS10 ATP13A1 MICAL1 ESS2 REXO1 TNFRSF14 PRKCB
